Gene list: small GTPase mediated signal transduction (GO:0007264)
Species: Caenorhabditis elegans
Database: WormEnrichr library GO Biological Process GeneRIF
Set type: genes linked to the term through PubMed papers that mention both

Genes (20):
- dapk-1 (Death-associated protein kinase dapk-1;non-specific serine/threonine protein kinase)
- lin-18 (Inactive tyrosine-protein kinase RYK)
- ced-1 (Cell death abnormality protein 1)
- srbc-64 (Serpentine Receptor, class BC (Class B-like))
- pat-2 (Integrin alpha pat-2)
- mib-1 (RING-type domain-containing protein)
- rab-7 (Ras-related protein Rab-7a)
- srbc-66 (Serpentine Receptor, class BC (Class B-like))
- dop-2 (Dopamine receptor 2)
- eri-1 (3'-5' exonuclease eri-1)
- cgr-1 (CRAL-TRIO domain-containing protein)
- max-2 (Serine/threonine-protein kinase max-2;non-specific serine/threonine protein kinase)
- ccm-3 (Programmed cell death protein 10 homolog)
- cdc-42 (Cell division control protein 42 homolog)
- dop-3 (Dopamine receptor 3)
- rbg-3 (Rab-GAP TBC domain-containing protein)
- vps-45 (Vacuolar protein sorting-associated protein 45)
- tub-1 (Tubby protein homolog 1)
- rab-5 (small monomeric GTPase)
- rab-10 (Ras-related protein Rab-10)
